# Weill-Marchesani syndrome 4

Organism: Homo sapiens
Source: Rat Genome Database disease ontology annotations
Evidence codes: EXP inferred from experiment; IAGP association of genotype and phenotype

A Weill-Marchesani syndrome that has material basis in homozygous mutation in the ADAMTS17 gene on chromosome 15q26.

Genes annotated directly (3):
- ADAMTSL4 (ADAMTS like 4): IAGP from ClinVar PMID:24802351
- ADAMTS17 (ADAM metallopeptidase with thrombospondin type 1 motif 17): EXP from CTD; IAGP from ClinVar; IAGP from OMIM; 3 more
- FBN1 (fibrillin 1): IAGP from ClinVar PMID:16571647; IAGP from ClinVar PMID:20564469; IAGP from ClinVar PMID:25741868

Identifier: DOID:0061276
Synonyms: ADAMTS17-RELATED CONDITION; ADAMTS17-RELATED DISORDER; WEILL-MARCHESANI 4 SYNDROME, RECESSIVE; Weill-Marchesani-like syndrome; WMS4; WMSL
Parent terms: is a Weill-Marchesani syndrome; is a autosomal recessive disease
